GO term: nucleoside diphosphate catabolic process
Species: Schizosaccharomyces pombe
Database: Gene Ontology annotations
Description: The chemical reactions and pathways resulting in the breakdown of a nucleoside diphosphate, a compound consisting of a nucleobase linked to a deoxyribose or ribose sugar esterified with diphosphate on the sugar.
Identifier: GO:0009134
Synonyms: nucleoside diphosphate breakdown; nucleoside diphosphate catabolism; nucleoside diphosphate degradation
Parent terms: is a nucleoside diphosphate metabolic process; is a nucleoside phosphate catabolic process
Child terms with annotated genes: purine nucleoside diphosphate catabolic process (13); pyrimidine nucleoside diphosphate catabolic process (1); ribonucleoside diphosphate catabolic process (15)
Aspect: biological process
Evidence codes: IBA biological aspect of ancestor

Genes annotated directly (1):
- gda1 (guanosine diphosphatase): involved in, IBA

Further genes annotated to more specific terms (15):
pfk1, ynd1, hxk1, pgi1, tpi1, hxk2, gpd3, fba1, pgk1, gpm1, ysa1, eno101, pyk1, eno102, tdh1
